Organism: Homo sapiens
Source: Harmonizome dataset CTD Gene-Chemical Interactions
Set type: chemical
Association: gene-chemical associations by manual literature curation
Measurement: association by literature curation

Genes (9):
IL1B, CCL2, MPO, IL6, CXCL2, RELA, TNF, IFNG, CXCL1

Gene list: resolvin D1
A very long-chain fatty acid that has formula C22H32O5. (Chemical Entities of Biological Interest Ontology, CHEBI_81564)
Link: http://ctdbase.org/detail.go?type=chem&acc=C518399
